Organism: Mus musculus
Source: NCI-Nature Pathway Interaction Database, Enrichment Map gene sets
Note: members projected from human orthologs

Genes (34):
- Src (src proto-oncogene, non-receptor tyrosine kinase)
- Camk4 (calcium/calmodulin-dependent protein kinase IV)
- Gab1 (growth factor receptor bound protein 2-associated protein 1)
- Trpv1 (transient receptor potential cation channel, subfamily V, member 1)
- Creb1 (cAMP responsive element binding protein 1)
- Bad (BCL2-associated agonist of cell death)
- Kras (Kras proto-oncogene, GTPase)
- Shc1 (src homology 2 domain-containing transforming protein C1)
- Ywhab (tyrosine 3-monooxygenase/tryptophan 5-monooxygenase activation protein, beta polypeptide)
- Ywhaz (tyrosine 3-monooxygenase/tryptophan 5-monooxygenase activation protein, zeta polypeptide)
- Ccnd1 (cyclin D1)
- Pik3ca (phosphatidylinositol-4,5-bisphosphate 3-kinase catalytic subunit alpha)
- Plcg1 (phospholipase C, gamma 1)
- Agap2 (ArfGAP with GTPase domain, ankyrin repeat and PH domain 2)
- Sos1 (SOS Ras/Rac guanine nucleotide exchange factor 1)
- Stat5a (signal transducer and activator of transcription 5A)
- Pdpk1 (3-phosphoinositide dependent protein kinase 1)
- Nras (Nras proto-oncogene, GTPase)
- Ywhah (tyrosine 3-monooxygenase/tryptophan 5-monooxygenase activation protein, eta polypeptide)
- Prkcd (protein kinase C, delta)
- Akt1 (Akt serine/threonine kinase 1)
- Ngf (nerve growth factor)
- Pik3r1 (phosphoinositide-3-kinase regulatory subunit 1)
- Ywhae (tyrosine 3-monooxygenase/tryptophan 5-monooxygenase activation protein, epsilon polypeptide)
- Ntrk1 (neurotrophic tyrosine kinase, receptor, type 1)
- Grb2 (growth factor receptor bound protein 2)
- Trpc3 (transient receptor potential cation channel, subfamily C, member 3)
- Egr1 (early growth response 1)
- Foxo3 (forkhead box O3)
- Hras (Hras proto-oncogene, GTPase)
- Ywhag (tyrosine 3-monooxygenase/tryptophan 5-monooxygenase activation protein, gamma polypeptide)
- Camk2a (calcium/calmodulin-dependent protein kinase II alpha)
- Sfn (stratifin)
- Gsk3b (glycogen synthase kinase 3 beta)

Pathway: Trk receptor signaling mediated by PI3K and PLC-gamma
